Gene set: carg
Species: Homo sapiens
Database: Harmonizome dataset GeneRIF Biological Term Annotations
Set type: biological term
Association: gene-biological term associations from literature-supported statements describing functions of genes
Measurement: association by literature curation

Genes (7):
ITGA8, ACTG2, CNN1, MYOCD, NKX3-1, ELK1, SRF
